Gene list: Skin Appendage Adenoma
Species: Homo sapiens
Database: Harmonizome dataset DisGeNET Gene-Disease Associations
Link: https://www.disgenet.org/browser/0/1/0/C0334342
Set type: disease
Association: gene-disease associations curated from genetic association studies
Measurement: genetic association by data aggregation from genome-wide association and other genetic association studies

Genes (13):
PPP1R2C, NCOA2, CTNNB1, TP53, SOX10, TFF3, TMEM207, PLAG1, ACACA, KIT, MYB, MUC16, BMS1
